# ANONAINE

Organism: Homo sapiens
Source: Probes & Drugs

Targets (4):
- DRD1 (dopamine receptor D1): biochemical pActivity 4.17
- DRD2 (dopamine receptor D2): biochemical pActivity 4.72
- PTPRCAP (protein tyrosine phosphatase receptor type C associated protein): biochemical pActivity 4.77
- SLC6A3 (solute carrier family 6 member 3): biochemical pActivity 6.1
